Organism: Macaca mulatta
Source: Gene Ontology annotations
Aspect: cellular component
Evidence codes: IBA biological aspect of ancestor; IEA electronic annotation

Genes annotated directly (2):
- OSMR (oncostatin M receptor): part of, IBA; IEA
- IL6ST (interleukin 6 cytokine family signal transducer): part of, IEA

GO term: type I oncostatin-M receptor complex
A heterodimeric receptor for the cytokine oncostatin-M (OSM). In humans the receptor complex is made up of the gene products gp130 and OSMR-beta.
Identifier: GO:0005900
Parent terms: is a plasma membrane signaling receptor complex
